# Charcot-Marie-Tooth disease

Organism: Homo sapiens
Source: Enrichr library Rare Diseases AutoRIF Gene Lists
Set type: genes associated with a disease
Resource: https://amp.pharm.mssm.edu/geneshot/

Genes (100):
REN, TNF, CA2, DYNC1H1, HSPB1, NRG1, NODAL, ARHGEF10, NEFL, NUCLEOLIN, CDC42, PIKFYVE, SPTLC1, TSG101, GDAP1, POLG, OPA1, PTEN, SH3TC2, TRPV4, MME, COIL, AARS1, NEFH, MYC,
IGHMBP2, HDAC6, MAG, MPZL1, POLE, ATP7A, ERG, PRPS1, SOX10, PGD, KIF5A, SBF2, GFAP, LMNA, VIT, PNP, PRX, KIF1B, INF2, MPZ, GAL, TG, VAC14, MAD2L1BP, STS,
C3, EGR2, MBP, GARS1, FAP, SETX, NAV1, FIG4, FBXW10B, SMN1, SRC, MED25, NDRG1, HSPB8, SMS, GNB4, CAST, RHO, MARS1, COX10, HINT1, HP, NGF, YARS1, MTMR2,
LIPE, ARHGEF1, DMD, FGD4, MTM1, DNM2, HK1, TFG, PMP22, NOTO, NAPB, BSCL2, MFN2, LITAF, MFN1, KIT, LRSAM1, PRKN, ERBB2, PMP2, SBF1, MORC2, GAN, SOD1, GJB1
